# Cushing syndrome familial

Organism: Homo sapiens
Source: Enrichr library Rare Diseases AutoRIF Gene Lists
Set type: genes associated with a disease
Resource: https://amp.pharm.mssm.edu/geneshot/

Genes (76):
- VHL (von Hippel-Lindau tumor suppressor)
- CREM (cAMP responsive element modulator)
- GNAS (GNAS complex locus)
- NODAL (nodal growth differentiation factor)
- DST (dystonin)
- AVP (arginine vasopressin)
- SKI (SKI proto-oncogene)
- USP8 (ubiquitin specific peptidase 8)
- PDE8B (phosphodiesterase 8B)
- OAT (ornithine aminotransferase)
- CGA (glycoprotein hormones, alpha polypeptide)
- CYP17A1 (cytochrome P450 family 17 subfamily A member 1)
- SHBG (sex hormone binding globulin)
- PRL (prolactin)
- RET (ret proto-oncogene)
- FBXO32 (F-box protein 32)
- ADA (adenosine deaminase)
- CYP19A1 (cytochrome P450 family 19 subfamily A member 1)
- PTEN (phosphatase and tensin homolog)
- STK11 (serine/threonine kinase 11)
- PDE11A (phosphodiesterase 11A)
- OBSL1 (obscurin like cytoskeletal adaptor 1)
- RUNX1 (RUNX family transcription factor 1)
- TP53 (tumor protein p53)
- CYP11B2 (cytochrome P450 family 11 subfamily B member 2)
- MSH2 (mutS homolog 2)
- ARMC5 (armadillo repeat containing 5)
- EDNRA (endothelin receptor type A)
- PTH (parathyroid hormone)
- BAX (BCL2 associated X, apoptosis regulator)
- RUNX2 (RUNX family transcription factor 2)
- AVPR2 (arginine vasopressin receptor 2)
- LMNA (lamin A/C)
- APC (APC regulator of Wnt signaling pathway)
- FAP (fibroblast activation protein alpha)
- MSN (moesin)
- PIP (prolactin induced protein)
- FH (fumarate hydratase)
- MEN1 (menin 1)
- MC4R (melanocortin 4 receptor)
- KCNJ5 (potassium inwardly rectifying channel subfamily J member 5)
- VIP (vasoactive intestinal peptide)
- STAR (steroidogenic acute regulatory protein)
- SCNN1G (sodium channel epithelial 1 subunit gamma)
- CDKN1B (cyclin dependent kinase inhibitor 1B)
- MSC (musculin)
- CRH (corticotropin releasing hormone)
- AVPR1A (arginine vasopressin receptor 1A)
- CA7 (carbonic anhydrase 7)
- FURIN (furin, paired basic amino acid cleaving enzyme)
- TNFRSF11B (TNF receptor superfamily member 11b)
- ANG (angiogenin)
- PRKACB (protein kinase cAMP-activated catalytic subunit beta)
- BDNF (brain derived neurotrophic factor)
- DBP (D-box binding PAR bZIP transcription factor)
- CYP21A2 (cytochrome P450 family 21 subfamily A member 2)
- POMC (proopiomelanocortin)
- TNF (tumor necrosis factor)
- AIP (AHR interacting HSP90 co-chaperone)
- CTNNB1 (catenin beta 1)
- AVPR1B (arginine vasopressin receptor 1B)
- CYP11B1 (cytochrome P450 family 11 subfamily B member 1)
- FGF23 (fibroblast growth factor 23)
- TG (thyroglobulin)
- PDE8A (phosphodiesterase 8A)
- TRIM63 (tripartite motif containing 63)
- GIP (gastric inhibitory polypeptide)
- CBFB (core-binding factor subunit beta)
- MAL (mal, T cell differentiation protein (MAL blood group))
- CD99 (CD99 molecule (Xg blood group))
- MC2R (melanocortin 2 receptor)
- PRKACA (protein kinase cAMP-activated catalytic subunit alpha)
- UCN3 (urocortin 3)
- SCNN1B (sodium channel epithelial 1 subunit beta)
- PRKAR1A (protein kinase cAMP-dependent type I regulatory subunit alpha)
- RAN (RAN, member RAS oncogene family)
